Organism: Mus musculus
Source: Gene Ontology annotations
Aspect: cellular component
Evidence codes: IBA biological aspect of ancestor; IDA direct assay; IEA electronic annotation; ISO sequence orthology; ISS sequence or structural similarity

Genes annotated directly (19):
- Cog2: located in, IEA; ISO
- Lypla2 (lysophospholipase 2): located in, IDA PMID:27307232
- Plk3 (polo like kinase 3): located in, ISS; ISO
- Marchf4 (membrane associated ring-CH-type finger 4): is active in, IBA | located in, ISS; IEA; ISO
- Mgat4b (mannoside acetylglucosaminyltransferase 4, isoenzyme B): is active in, IBA
- Golga7 (golgin A7): is active in, IBA | located in, ISS; IEA; ISO
- Akap9 (A kinase anchor protein 9): is active in, IBA | located in, ISS; ISO
- Galnt2 (polypeptide N-acetylgalactosaminyltransferase 2): located in, IEA; ISO
- Marchf9 (membrane associated ring-CH-type finger 9): is active in, IBA | located in, ISS; IEA; ISO
- Mgat4a (mannoside acetylglucosaminyltransferase 4, isoenzyme A): is active in, IBA
- Gbf1 (golgi-specific brefeldin A-resistance factor 1): located in, ISO; IEA
- Rab27b (RAB27B, member RAS oncogene family): located in, IEA; ISO
- Mgat4d (MGAT4 family, member D): is active in, IBA | located in, IDA PMID:20805325
- Uso1 (USO1 vesicle docking factor): is active in, IBA
- Lpcat2 (lysophosphatidylcholine acyltransferase 2): located in, IDA PMID:17182612
- Mbtps1 (membrane-bound transcription factor peptidase, site 1): located in, IDA PMID:9990022
- Bet1l: located in, IDA PMID:12682051; ISO; IEA
- Nsf (N-ethylmaleimide sensitive fusion protein): is active in, IBA | located in, ISO
- Trappc4 (trafficking protein particle complex 4): located in, IDA PMID:11018053

Genes annotated directly: located in, ISO (5):
Ica1 Lyz1 Lyz2 Rab14 Rab34

Genes annotated directly: located in, ISS; IEA; ISO (4):
Tmbim4 Vrk1 Cln3 Zfyve1

Genes annotated directly: located in, IEA (10):
- Cimap3 (ciliary microtubule associated protein 3)
- Clip3 (CAP-GLY domain containing linker protein 3)
- Dnmbp (dynamin binding protein)
- Mgat2 (mannoside acetylglucosaminyltransferase 2)
- Nsfl1c (NSFL1 (p97) cofactor (p47))
- Rasip1 (Ras interacting protein 1)
- Sulf1 (sulfatase 1)
- Sulf2 (sulfatase 2)
- Tom1l1 (target of myb1-like 1 (chicken))
- Vcpip1 (valosin containing protein (p97)/p47 complex interacting protein 1)

Further genes annotated to more specific terms (116):
Nucb2, Fut2b, Gal3st4, Rab21, St3gal4, Fut8, Mgat3, Rab30, H2-Q8, Atp2c1, Galnt3, Abo, Sis, Nucb1, Tmem59, Pcsk5, Fut4, Slc30a5, Necab3, Sort1, Hace1, Cog3, H2-K1, Asap2, A3galt2,
B4galt5, Gal3st3, Man2a1, Atl1, Stx16, Tmed3, Fut7, Yipf2, Scfd1, H2-D1, Glg1, St3gal2, Sgms1, Ggta1, Nsg2, Lyset, Fut1, B4galt7, Cant1, Aph1a, Fut2, B4galt6, Yipf1, St3gal3, Csgalnact2,
Pitpnm1, Bcap31, Golph3l, Slc30a7, Gosr1, H2-Q2, H2-Q1, B4galnt3, Iigp1, B4galnt4, Cttn, Xylt1, Sar1b, Gcnt1, H2-Q4, H2-Q6, Chpf, H2-T23, Gphr, Arap1, St3gal1, Chpf2, St6gal1, B3galt6, Uxs1,
Csgalnact1, Sar1a, H2-Q10, Cit, Gltd3, Inpp5e, B4galt2, Golt1a, Chsy3, Golph3, Bet1, Golga2, Golga5, Golga3, Smpd3, B4galt3, Golim4, Psenen, Llgl1, H2-L, Gal3st2, Tmem87b, St6gal2, Mob4, Chsy1,
Tmed2, Acp3, Tmem87a, Nsg1, Sorl1, B4galt1, Gorasp2, H2-Q7, Galnt1, Hid1, Tmem115, Nagpa, Hspd1, Yipf6, Pld1, Furin

GO term: Golgi stack
The set of thin, flattened membrane-bounded compartments, called cisternae, that form the central portion of the Golgi complex. The stack usually comprises cis, medial, and trans cisternae; the cis- and trans-Golgi networks are not considered part of the stack.
Identifier: GO:0005795
Synonyms: Golgi cisternae
Parent terms: is a Golgi apparatus subcompartment
Child terms with annotated genes: Golgi cisterna (121)
